Organism: Homo sapiens
Source: miEAA, GO Annotations indirect mature

microRNAs (49):
hsa-miR-1252-5p, hsa-miR-128-3p, hsa-miR-1295b-3p, hsa-miR-144-3p, hsa-miR-216a-3p, hsa-miR-216b-5p, hsa-miR-224-5p, hsa-miR-3125, hsa-miR-3173-3p, hsa-miR-3185, hsa-miR-329-3p, hsa-miR-329-5p, hsa-miR-3617-3p, hsa-miR-362-3p, hsa-miR-3622a-5p, hsa-miR-3664-5p, hsa-miR-3681-3p, hsa-miR-3916, hsa-miR-3928-3p, hsa-miR-4310, hsa-miR-4311, hsa-miR-4423-3p, hsa-miR-4464, hsa-miR-4476, hsa-miR-4533,
hsa-miR-4709-3p, hsa-miR-4717-3p, hsa-miR-4748, hsa-miR-5003-3p, hsa-miR-500b-3p, hsa-miR-5089-5p, hsa-miR-513c-5p, hsa-miR-514b-5p, hsa-miR-5197-3p, hsa-miR-5582-5p, hsa-miR-592, hsa-miR-597-5p, hsa-miR-6077, hsa-miR-619-5p, hsa-miR-6506-5p, hsa-miR-6859-5p, hsa-miR-6876-5p, hsa-miR-6891-5p, hsa-miR-6894-5p, hsa-miR-7154-3p, hsa-miR-7157-5p, hsa-miR-765, hsa-miR-766-5p, hsa-miR-7847-3p

microRNA set: 3'-flap-structured DNA binding (GO:0070337)
